regulation of dendrite development
Homo sapiens, miEAA, miRPathDB GO Biological process mature

microRNAs (10):
hsa-miR-126-3p, hsa-miR-128-1-5p, hsa-miR-128-2-5p, hsa-miR-200b-3p, hsa-miR-200c-3p, hsa-miR-214-3p, hsa-miR-31-3p, hsa-miR-376c-3p, hsa-miR-429, hsa-miR-451a
